Organism: Homo sapiens
Source: Harmonizome dataset TargetScan Predicted Nonconserved microRNA Targets
Set type: microRNA
Association: target gene-microRNA associations predicted using nonconserved miRNA seed sequences
Measurement: association by computational motif search

Genes (566):
DTD2, NRG1, MED20, KRTAP10-7, SLC25A15, CD84, RSPH3, CCDC18, CCT6B, GML, CTSK, FGR, ANXA6, SOX8, CTSC, CYP19A1, RPN1, LRRC39, PNN, ZSCAN9, CMTM7, COQ10A, ANKRD36B, CMAS, WNT2,
NPL, RSPO4, ZNF670, TMOD4, CCR4, NAGA, SMAD5, FAM181B, DENND4C, DEDD, ASB8, KRTAP4-9, HMGXB3, SIGLEC14, KRTAP4-7, SPACA4, LAIR1, PCARE, ASIC4, GPN1, MIF4GD, MAPK1IP1L, HLA-DOB, PRPS2, ARMC10,
PPP2CA, SORCS1, FLT4, HTR3C, OST4, KANK4, OAS2, PCDH9, RPGR, OAS3, UGT3A1, SKP1, SLC68A1, KY, DISC1, TTC22, TYRO3, MYO5C, SRD5A1, STPG3, LINGO1, NRBF2, ANO6, KIAA1549, F11R,
TMEM132E-DT, SMDT1, HMGN2, RFTN2, MOBP, H2BC18, MYOZ1, NCSTN, CREB5, ERAP1, NUFIP2, NAMPT, BAZ2A, IGFL1, PRKAG1, NYNRIN, FOSL2, BAZ1B, HNF4A, BRAP, IL1RAP, SNRPD1, UBE2A, CHMP1B, USP35,
SIGLEC6, FCRLA, WTAP, MANEAL, USP11, ADAT2, PPP1R10, GPHA2, DLX4, AIF1, KLK6, EPB41L2, ZNF337, PCDH15, SEMA4A, SPATS2, NINJ2, TBX15, PLA2G2A, TRPS1, MEGF8, ADRB3, NGF, SYNPO, APP,
SFXN3, LDLRAD2, ZNF446, TFAP2A, ENDOV, GALC, SLC6A19, ADGRL1, VAMP1, NFKBIE, CCDC184, DVL2, KNSTRN, NRM, USP4, HAT1, SMIM20, PRELID3A, UGT2A3, NUP43, PURG, CD93, MASP1, TYRP1, NHLRC3,
POLD3, APTX, SLC30A7, POU3F4, PML, MVK, ASB10, FOXR2, OLFML2A, CILK1, HPCAL4, UEVLD, GPAT2, GCDH, TRMT61A, ESS2, WDR82, CLASP2, NRXN1, CACNG7, MYO1A, PLEC, GPRIN1, CCDC191, NALF1,
PPARG, PDCD7, TMEM183BP, TRMT5, AEBP2, ZNF519, SMARCC2, TRIM6-TRIM34, CLDN18, UBE2L6, CCND3, MOG, TRIM8, TRIM34, MAB21L1, PREB, CADPS2, HOXB5, GSG1, C2orf68, PPM1J, LANCL2, NPEPPS, SETDB1, RPL10,
ENTPD7, CD180, CTCF, CCL11, LECT2, GPR135, PABPC5, TP53INP2, SPOP, FAM76B, CALCA, ARF3, PHOSPHO1, LMAN2L, DPF2, MDH2, GABBR1, SYNJ1, EVI5, PRDM10, LRATD1, FEZ2, PPP1R17, SRP19, CRYBB1,
PLPPR2, LGI4, LRTOMT, PIK3R1, RGMA, ZSWIM4, PTPN2, BRPF1, ABCA1, FLT1, RNF168, SLC31A1, ZNF697, PTH2R, SLC35C1, IQCH, SP8, LAMA4, RAPH1, RGS7, GNL1, PRSS12, PLPP2, TARDBP, MORC4,
STAU2, MEIS3, JAGN1, SLITRK2, NUP160, SHANK3, TRIM22, SAMHD1, AQP10, PHF24, RBM4, PPM1A, GCNT3, SRP54, NFE2, HMGN1, PDK1, HUS1, DNAI1, LRRCC1, ZNF783, GP1BB, EVI2A, OLFM4, ERH,
TRIM5, PDZD2, MOB4, KCTD14, AHCYL1, TYR, PNOC, BCL11B, DIRAS2, TMTC2, UTP11, LNP1, NPC1L1, RCOR2, NEUROD1, CTDSPL, FHL1, CDK2, DDX27, HDAC9, LYSMD2, MIER3, ABCG8, ATP13A3, RPL36A,
ZNF177, TBP, MLF2, HSPE1-MOB4, HDGF, ZNF559-ZNF177, CFAP57, RBMS3, TENT5A, KMT5A, CTC1, PNMA3, TRIP13, CRACDL, RCOR3, SLC25A2, AFDN, ZAR1, ZNF436, HLA-DPB1, XKRX, NXPH2, SLC1A3, BORCS8, ARID3B,
PRR3, CDC42, DNAAF19, NOL4, PTK2B, LAMC1, KRTAP5-9, DYNLT5, JPH4, NLGN4Y, PRKAR1A, CTSO, SYTL5, ZNF512, TMEM225B, CORIN, TEC, INTS4, CD3D, FAM199X, POLL, C20orf141, PHF3, FGF17, EBNA1BP2,
CEP70, SERPINB2, RPGRIP1L, ACP7, SYT6, TRAPPC10, CNOT4, FGD6, PEBP4, R3HDML, FPGT, AMBN, RBBP9, GRK3, NUP210, TMEM221, KRT12, NEMP2, KIF1B, GPATCH8, LRIT2, GCOM1, POLR2M, VPS52, ELF4,
GOLGA3, GOLGA2, GIGYF1, CD300E, GPR4, MECR, AFAP1L1, TRMT10B, CLEC4E, MRPL11, LPAR1, C20orf96, SCD5, HAO2, OXCT1, PSD3, AP4S1, TMEM82, ANKRA2, EPG5, PHYHIPL, TMPRSS2, CCL4, SYT1, ARHGAP33,
KLHL9, WT1, RIBC1, GAREM1, BARHL1, CPNE1, CES4A, GIPC3, DACT1, GIMAP5, AKIRIN2, HTR2C, ZNF277, FCER1G, ZNF839, TOMM70, ITPR2, TOPBP1, DCAF8, GIMAP1-GIMAP5, SLC17A8, FN1, STK32B, GLYAT, ZFR,
MAPK7, POLR1B, RBFOX2, PCGF5, PPIH, TDRD6, AGPAT1, CHCHD7, PCMT1, RSL24D1, EFHD1, RIC8B, TPI1, APOLD1, NXPE4, MEAF6, MOB1B, TRIM6, NIPA2, NHSL1, CDV3, SRPRA, TRIOBP, GPR37L1, CCR1,
KLHDC10, COL9A2, PSMD7, TMEM145, CPNE5, KLHL32, KCNJ6, UCP2, PPP1R3C, RPAP1, SOBP, ELF5, CES5A, EPB41, WNT8B, COMMD6, FER1L6, SIRPB2, RGR, HP1BP3, MTERF1, ZC3H11A, PRKCA, ARSG, FLOT2,
KCNMB1, PGAM4, MAPK10, GABRP, USP53, TRIM14, EIF5B, ZNF695, CPA1, PAK2, RPP30, ACVR1B, THSD7B, NECTIN4, MARVELD1, HS6ST2, CHMP4A, SP140L, GAS2L1, ATF5, KCNA1, ZNF616, FAM120AOS, CRK, GNB5,
KLHDC7B, SEMA4G, BATF3, PGAM1, SGTA, IL1RN, VANGL2, SDE2, COX19, SLC37A4, ACTR1A, AGR2, ZDBF2, CYP1A1, TSPAN31, PLPP5, SPSB3, IKBKG, KIT, PLXNC1, MS4A4A, RABEP1, GPRASP1, JTB, EI24,
KIAA0513, ARL10, C2CD2L, ZNF134, PIP5K1A, ZCWPW1, FAM220A, GSTT2B, SF1, SYN1, MGRN1, ASPDH, FBXO40, APEX2, PPP2R5B, ZKSCAN5, GABRA4, ZBTB37, FATE1, GFM1, DBF4B, TSHZ2, SIRPA, GSTT2, GNB1,
UBE2E1, RHOQ, GABRR1, IPO13, DNAJC18, PPP1R11, ZNF737, PID1, ATP10B, GRK5, AMZ1, CRIP2, DUT, DTNA, REEP3, PPP3R2

Gene list: hsa-miR-3154
Link: http://www.targetscan.org/cgi-bin/targetscan/vert_70/targetscan.cgi?mirg=hsa-miR-3154
